Organism: Homo sapiens
Source: Comparative Toxicogenomics Database

Marker or mechanism genes (45):
- AQP1 (aquaporin 1 (Colton blood group)): PMID 16762588
- ASPM (assembly factor for spindle microtubules): PMID 16762588
- BCL11A (BCL11 transcription factor A): PMID 16762588
- CCND1 (cyclin D1): PMID 16762588
- CDH1 (cadherin 1): PMID 17520682
- DAPK1 (death associated protein kinase 1): PMID 16762588
- DTL (denticleless E3 ubiquitin protein ligase adapter): PMID 16762588
- EFHD1 (EF-hand domain family member D1): PMID 16762588
- EN1 (engrailed homeobox 1): PMID 16762588
- ESPL1 (extra spindle pole bodies like 1, separase): PMID 16762588
- FANCA (FA complementation group A): PMID 16762588
- FAT1 (FAT atypical cadherin 1): PMID 16762588
- GAS2 (growth arrest specific 2): PMID 16762588
- GAS6 (growth arrest specific 6): PMID 16762588
- GINS2 (GINS complex subunit 2): PMID 16762588
- GUCY1A1 (guanylate cyclase 1 soluble subunit alpha 1): PMID 16762588
- HOMER3 (homer scaffold protein 3): PMID 16762588
- IGFBP2 (insulin like growth factor binding protein 2): PMID 16762588
- IRX4 (iroquois homeobox 4): PMID 16762588
- ISYNA1 (inositol-3-phosphate synthase 1): PMID 16762588
- ITGB4 (integrin subunit beta 4): PMID 16762588
- JAG1 (jagged canonical Notch ligand 1): PMID 16762588
- KRT15 (keratin 15): PMID 16762588
- KRT5 (keratin 5): PMID 16762588
- MARCKS (myristoylated alanine rich protein kinase C substrate): PMID 16762588
- MARK2 (microtubule affinity regulating kinase 2): PMID 16762588
- MIER2 (MIER family member 2): PMID 16762588
- MLC1 (modulator of VRAC current 1): PMID 16762588
- NETO2 (neuropilin and tolloid like 2): PMID 16762588
- PCSK1N (proprotein convertase subtilisin/kexin type 1 inhibitor): PMID 16762588
- PDZK1 (PDZ domain containing 1): PMID 16762588
- PRKD1 (protein kinase D1): PMID 25240283
- PYGB (glycogen phosphorylase B): PMID 16762588
- RBFOX2 (RNA binding fox-1 homolog 2): PMID 16762588
- SERPINF1 (serpin family F member 1): PMID 16762588
- SLC24A3 (solute carrier family 24 member 3): PMID 16762588
- SON (SON DNA and RNA binding protein): PMID 16762588
- SOX11 (SRY-box transcription factor 11): PMID 16762588
- SOX4 (SRY-box transcription factor 4): PMID 16762588
- ST3GAL4 (ST3 beta-galactoside alpha-2,3-sialyltransferase 4): PMID 16762588
- STAG3L1 (STAG3 cohesin complex component like 1 (pseudogene)): PMID 16762588
- TOP2A (DNA topoisomerase II alpha): PMID 16762588
- VCAN (versican): PMID 16762588
- WNT5B (Wnt family member 5B): PMID 16762588
- ZIM2 (zinc finger imprinted 2): PMID 16762588

Disease: Salivary Gland Neoplasms
Identifier: MESH:D012468
